Organism: Homo sapiens
Source: DrugCentral

Targets (5):
- SLC12A3 (solute carrier family 12 member 3): inhibitor; mechanism of action; pA2 8.17; transporter
- KCNMA1 (potassium calcium-activated channel subfamily M alpha 1): ion channel
- CA4 (carbonic anhydrase 4): enzyme
- CA2 (carbonic anhydrase 2): enzyme
- CA1 (carbonic anhydrase 1): enzyme

Compound: benzthiazide
